Organism: Homo sapiens
Source: Harmonizome dataset GO Biological Process Annotations
Set type: biological process
Association: gene-biological process associations from curated gene annotations
Measurement: association by literature curation

Genes (8):
- GSK3B (glycogen synthase kinase 3 beta)
- BAD (BCL2 associated agonist of cell death)
- RHEB (Ras homolog, mTORC1 binding)
- BMAL1 (basic helix-loop-helix ARNT like 1)
- CLOCK (clock circadian regulator)
- GSK3A (glycogen synthase kinase 3 alpha)
- RFX3 (regulatory factor X3)
- NKX6-1 (NK6 homeobox 1)

Set: regulation of type b pancreatic cell development
Any process that modulates the frequency, rate or extent of pancreatic B cell development. (Gene Ontology, GO_2000074)
Link: http://amigo.geneontology.org/amigo/term/GO:2000074
